Organism: Gallus gallus
Source: Gene Ontology annotations
Aspect: biological process
Evidence codes: IBA biological aspect of ancestor; IEA electronic annotation; ISS sequence or structural similarity

Genes annotated directly (3):
- DAP (death associated protein): involved in, IBA
- HABP4 (hyaluronan binding protein 4): involved in, ISS
- SERBP1 (SERPINE1 mRNA binding protein 1): involved in, IEA

GO term: cytosolic ribosome hibernation
A cellular process that results in the silencing of ribosomes in quiescent cells. Quiescence takes place when cells encounter unfavorable conditions and cease to grow in bacteria and yeast. It also takes place in some specialized cells in higher eukaryotes, such as eggs. Ribosomes in a hibernation state are kept silent via association with proteins with inhibitory and protective functions.
Identifier: GO:0141014
Synonyms: ribosome hibernation
Parent terms: is a negative regulation of cytoplasmic translation
